GO term: long-chain fatty acid import into peroxisome
Species: Bos taurus
Database: Gene Ontology annotations
Description: The directed movement of a long-chain fatty acid into a peroxisome. A long-chain fatty acid has an aliphatic tail containing 13 to 22 carbons.
Identifier: GO:0015910
Synonyms: peroxisomal long-chain fatty acid import; peroxisomal long-chain fatty acid uptake
Parent terms: is a long-chain fatty acid transport; is a peroxisomal membrane transport; is a intracellular lipid transport; is a fatty acid transmembrane transport
Aspect: biological process
Evidence codes: IBA biological aspect of ancestor; IEA electronic annotation

Genes annotated directly (4):
- ABCD3 (ATP binding cassette subfamily D member 3): involved in, IEA
- ABCD4 (ATP binding cassette subfamily D member 4): involved in, IBA
- ABCD2 (ATP binding cassette subfamily D member 2): involved in, IBA
- ABCD1 (ATP binding cassette subfamily D member 1): involved in, IEA
